Lung V2 (HLCA)-ann Finest level-EC Aerocyte Capillary
Homo sapiens, Enrichr library Azimuth 2023

Set type: marker genes of a cell type
Resource: https://azimuth.hubmapconsortium.org/

Genes (9):
AQP1, CA4, CAVIN2, CLDN5, EGFL7, HPGD, IFI27, IL33R, SPARCL1
